L-glutamine transmembrane transporter activity
Sus scrofa, Gene Ontology annotations

Enables the transfer of L-glutamine from one side of a membrane to the other. L-glutamine is 2-amino-4-carbamoylbutanoic acid.

Identifier: GO:0015186
Parent terms: is a neutral L-amino acid transmembrane transporter activity; is a L-amino acid transmembrane transporter activity
Child terms with annotated genes: L-glutamine:sodium symporter activity (1)
Aspect: molecular function
Evidence codes: IBA biological aspect of ancestor; IEA electronic annotation

Genes annotated directly (4):
- SLC1A5 (solute carrier family 1 member 5): enables, IEA
- SLC38A9 (solute carrier family 38 member 9): enables, IEA
- SLC38A7 (solute carrier family 38 member 7): enables, IBA
- SLC38A3 (solute carrier family 38 member 3): enables, IBA

Genes annotated directly: enables, IBA; IEA (4):
- SLC38A1 (solute carrier family 38 member 1)
- SLC38A2 (solute carrier family 38 member 2)
- SLC38A5 (solute carrier family 38 member 5)
- SLC38A6 (solute carrier family 38 member 6)
